Short Limb Dwarfism Al Gazali Type
Rattus norvegicus, Rat Genome Database disease ontology annotations

Identifier: DOID:9003299
Synonyms: Lethal neonatal short limb dwarfism; Lethal short-limb skeletal dysplasia, Al Gazali type
Parent terms: is a Dwarfism
Evidence codes: ISO sequence orthology

Genes annotated directly (1):
- Adamtsl2 (ADAMTS-like 2): ISO from ClinVar PMID:25741868
